Set: H3K36me3_Mesenchymal Stem Cell Derived Adipocyte Cultured Cells
Species: Homo sapiens
Database: Harmonizome dataset Roadmap Epigenomics Histone Modification Site Profiles
Set type: histone modification site profile
Association: gene-histone modification site profile associations by modification of histone near gene in cell or tissue
Measurement: histone DNA-binding by ChIP-seq

Genes (126):
- TAS2R13 (taste 2 receptor member 13)
- PSMC3IP (PSMC3 interacting protein)
- OCLM
- MIR671 (microRNA 671)
- SNORA36C (small nucleolar RNA, H/ACA box 36C)
- UBL4A (ubiquitin like 4A)
- SCARF1 (scavenger receptor class F member 1)
- ACTBL2 (actin beta like 2)
- LOC100507346 (uncharacterized LOC100507346)
- MIR1249 (microRNA 1249)
- MIR103A1 (microRNA 103a-1)
- LRRC37B (leucine rich repeat containing 37B)
- OMP (olfactory marker protein)
- PCDHGB6 (protocadherin gamma subfamily B, 6)
- MIR4292 (microRNA 4292)
- SNORA33 (small nucleolar RNA, H/ACA box 33)
- TSSK4 (testis specific serine kinase 4)
- MIR4657 (microRNA 4657)
- FAM174C (family with sequence similarity 174 member C)
- MIR30E (microRNA 30e)
- SNORD105B (small nucleolar RNA, C/D box 105B)
- SNORD31 (small nucleolar RNA, C/D box 31)
- PHLPP2 (PH domain and leucine rich repeat protein phosphatase 2)
- MIR4653 (microRNA 4653)
- SELENOH (selenoprotein H)
- LOC728024
- SNORD18C (small nucleolar RNA, C/D box 18C)
- SNORA70 (small nucleolar RNA, H/ACA box 70)
- LINC01599 (long independently transcribed non-coding RNA 1599)
- SDHD (succinate dehydrogenase complex subunit D)
- POLR2C (RNA polymerase II subunit C)
- LIPE (lipase E, hormone sensitive type)
- SNORD53 (small nucleolar RNA, C/D box 53)
- MIR5047 (microRNA 5047)
- MIR4296 (microRNA 4296)
- ZNF137P (zinc finger protein 137, pseudogene)
- LOC90834
- MIR103B2 (microRNA 103b-2)
- MIR590 (microRNA 590)
- SNORD138 (small nucleolar RNA, C/D box 138)
- MIR26A1 (microRNA 26a-1)
- MIR942 (microRNA 942)
- MIR627 (microRNA 627)
- JMJD8 (jumonji domain containing 8)
- PCDHGC5 (protocadherin gamma subfamily C, 5)
- SNORD11 (small nucleolar RNA, C/D box 11)
- MIR103A2 (microRNA 103a-2)
- MIRLET7D (microRNA let-7d)
- TXNRD3 (thioredoxin reductase 3)
- MIR30B (microRNA 30b)
- MIR451B (microRNA 451b)
- SNORA11B (small nucleolar RNA, H/ACA box 11B)
- MIR103B1 (microRNA 103b-1)
- MIR548F5 (microRNA 548f-5)
- TMED10P1 (transmembrane p24 trafficking protein 10 pseudogene 1)
- MIR4706 (microRNA 4706)
- SNORD119 (small nucleolar RNA, C/D box 119)
- MIR3666 (microRNA 3666)
- SNORA55 (small nucleolar RNA, H/ACA box 55)
- MIR3130-2 (microRNA 3130-2)
- SNORA53 (small nucleolar RNA, H/ACA box 53)
- GHRLOS (ghrelin opposite strand/antisense RNA)
- MIR30C1 (microRNA 30c-1)
- SNORD11B (small nucleolar RNA, C/D box 11B)
- UTP14C (UTP14C small subunit processome component)
- CYCSP52 (CYCS pseudogene 52)
- MIR10B (microRNA 10b)
- SNORA10 (small nucleolar RNA, H/ACA box 10)
- SCARNA18 (small Cajal body-specific RNA 18)
- SNORD34 (small nucleolar RNA, C/D box 34)
- SNORD42A (small nucleolar RNA, C/D box 42A)
- MIR144 (microRNA 144)
- PPP1R16A (protein phosphatase 1 regulatory subunit 16A)
- MIR4742 (microRNA 4742)
- SNORA70B (small nucleolar RNA, H/ACA box 70B)
- LCOR (ligand dependent nuclear receptor corepressor)
- MIR4712 (microRNA 4712)
- LOC401320
- MIR4672 (microRNA 4672)
- SNORD88B (small nucleolar RNA, C/D box 88B)
- SNORD66 (small nucleolar RNA, C/D box 66)
- CYB561D1 (cytochrome b561 family member D1)
- SNORD33 (small nucleolar RNA, C/D box 33)
- PTPRA (protein tyrosine phosphatase receptor type A)
- DPRXP4 (divergent-paired related homeobox pseudogene 4)
- SNORD30 (small nucleolar RNA, C/D box 30)
- SNORD88A (small nucleolar RNA, C/D box 88A)
- MIR1182 (microRNA 1182)
- MIR4304 (microRNA 4304)
- TMEM218 (transmembrane protein 218)
- TAS2R4 (taste 2 receptor member 4)
- AGER (advanced glycosylation end-product specific receptor)
- MIR4511 (microRNA 4511)
- MIR3942 (microRNA 3942)
- SNORD124 (small nucleolar RNA, C/D box 124)
- MIR320B2 (microRNA 320b-2)
- SNORA59A (small nucleolar RNA, H/ACA box 59A)
- SNORD35A (small nucleolar RNA, C/D box 35A)
- SNORA67 (small nucleolar RNA, H/ACA box 67)
- NAV2 (neuron navigator 2)
- PCDHGB8P (protocadherin gamma subfamily B, 8 pseudogene)
- SNORD22 (small nucleolar RNA, C/D box 22)
- MIR4467 (microRNA 4467)
- DSTNP2 (DSTN pseudogene 2)
- GAS8-AS1 (GAS8 antisense RNA 1)
- SNORA58 (small nucleolar RNA, H/ACA box 58)
- MIR3130-1 (microRNA 3130-1)
- FLJ23867
- SNORD58C (small nucleolar RNA, C/D box 58C)
- SNORD97 (small nucleolar RNA, C/D box 97)
- KCNJ13 (potassium inwardly rectifying channel subfamily J member 13)
- MIR939 (microRNA 939)
- MIR548AI (microRNA 548ai)
- SNORA62 (small nucleolar RNA, H/ACA box 62)
- MIR2909 (microRNA 2909)
- MIR138-1 (microRNA 138-1)
- SNORA64 (small nucleolar RNA, H/ACA box 64)
- SHANK2 (SH3 and multiple ankyrin repeat domains 2)
- MIR4648 (microRNA 4648)
- SNORA59B (small nucleolar RNA, H/ACA box 59B)
- FLJ45513 (uncharacterized LOC729220)
- MRPL24 (mitochondrial ribosomal protein L24)
- CUEDC1 (CUE domain containing 1)
- SNORD71 (small nucleolar RNA, C/D box 71)
- MIR451A (microRNA 451a)
- MIR4458 (microRNA 4458)
